regulation of mitochondrial fission
Rattus norvegicus, Gene Ontology annotations

Any process that modulates the rate, frequency or extent of mitochondrial fission. Mitochondrial fission is the division of a mitochondrion within a cell to form two or more separate mitochondrial compartments.

Identifier: GO:0090140
Synonyms: regulation of mitochondrial division
Parent terms: is a regulation of mitochondrion organization; is a regulation of anatomical structure morphogenesis
Regulates: regulates mitochondrial fission
Child terms with annotated genes: positive regulation of mitochondrial fission (23); negative regulation of mitochondrial fission (8)
Aspect: biological process
Evidence codes: IBA biological aspect of ancestor; IEA electronic annotation; IMP mutant phenotype; ISO sequence orthology; ISS sequence or structural similarity

Genes annotated directly (8):
- Irgm (immunity-related GTPase M): involved in, ISS; ISO
- Marchf5 (membrane associated ring-CH-type finger 5): involved in, IBA; IEA; ISO
- Cyrib (CYFIP related Rac1 interactor B): involved in, ISO
- Dhodh (dihydroorotate dehydrogenase): involved in, IMP PMID:16120318
- Stat2 (signal transducer and activator of transcription 2): involved in, ISO
- Myo19 (myosin XIX): involved in, ISO
- Inf2 (inverted formin 2): acts upstream of or within, ISO
- Tmem135 (transmembrane protein 135): involved in, ISS; IEA; ISO

Further genes annotated to more specific terms (27):
- Aurka (aurora kinase A)
- Bnip3 (BCL2 interacting protein 3)
- C8h11orf65 (similar to human chromosome 11 open reading frame 65)
- Dcn (decorin)
- Ddhd1 (DDHD domain containing 1)
- Ddhd2 (DDHD domain containing 2)
- Dnm1l (dynamin 1-like)
- Fis1 (fission, mitochondrial 1)
- Kdr (kinase insert domain receptor)
- Mapt (microtubule-associated protein tau)
- Mcu (mitochondrial calcium uniporter)
- Mff (mitochondrial fission factor)
- Mfn1 (mitofusin 1)
- Mfn2 (mitofusin 2)
- Mief1 (mitochondrial elongation factor 1)
- Mief2 (mitochondrial elongation factor 2)
- Miso1 (mitochondrial inner membrane subdomain organizer 1)
- Mul1 (mitochondrial E3 ubiquitin protein ligase 1)
- Pgam5 (PGAM family member 5, mitochondrial serine/threonine protein phosphatase)
- Pink1 (PTEN induced kinase 1)
- Pparg (peroxisome proliferator-activated receptor gamma)
- Ppargc1a (PPARG coactivator 1 alpha)
- Prkn (parkin RBR E3 ubiquitin protein ligase)
- Rala (RAS like proto-oncogene A)
- Ralbp1 (ralA binding protein 1)
- Spire1 (spire-type actin nucleation factor 1)
- Vps35 (VPS35 retromer complex component)
